Organism: Macaca mulatta
Source: Gene Ontology annotations
Aspect: cellular component
Evidence codes: IBA biological aspect of ancestor; IEA electronic annotation

Genes annotated directly (6):
- EXOC6: part of, IBA
- EXOC3L2: part of, IEA
- EXOC6B: part of, IBA
- MYRIP (myosin VIIA and Rab interacting protein): part of, IEA
- SH3BP1 (SH3 domain binding protein 1): colocalizes with, IEA
- EXOC5: part of, IBA

Genes annotated directly: part of, IEA; IBA (5):
- EXOC1
- EXOC2
- EXOC3
- EXOC4
- EXOC7

Genes annotated directly: part of, IBA; IEA (4):
EXOC3L1 EXOC3L4 EXOC8 TNFAIP2

GO term: exocyst
A vesicle tethering complex peripherally associated with the plasma membrane that determines where vesicles dock and fuse. At least eight complex components are conserved between yeast and mammals.
Identifier: GO:0000145
Synonyms: exocyst complex; Sec6/8 complex
Parent terms: is a vesicle tethering complex; part of cell cortex
